Organism: Danio rerio
Source: ZFIN single-gene phenotypes, by affected structure or process
Aspect: zebrafish anatomy

Genes whose perturbation gives this phenotype (14):
- ahr2 (aryl hydrocarbon receptor 2): (decreased size) ahr2<hu3335/hu3335> ZDB-PUB-120117-13; (morphology) ahr2<osu1/osu1> (SPF 5-D) ZDB-PUB-180302-7
- alkal1 (ALK and LTK ligand 1): (iridophore decreased amount) alkal1<t613A/t613A> ZDB-PUB-180111-6; (has fewer parts of type iridophore) alkal1<t613A/t613A> ZDB-PUB-180111-6
- b3galt6 (beta-1,3-galactosyltransferase 6): (posterior margin malformed) b3galt6<cmg20/cmg20> ZDB-PUB-201229-37
- duox (dual oxidase): (protruding) duox<sa9892/sa9892> ZDB-PUB-190201-2
- foxc1a (forkhead box C1a): (ossification decreased process quality) foxc1a<ua1017/ua1017> (AB) ZDB-PUB-220728-10
- foxl1 (forkhead box L1): (ossification decreased process quality) foxl1<nfl1/nfl1> (AB) ZDB-PUB-220728-10
- h3-3a (H3.3 histone A): (absent) h3f3a<db1092/db1092> ZDB-PUB-121012-9
- mef2ca (myocyte enhancer factor 2ca): (duplicated) mef2ca<b1086/b1086> ZDB-PUB-220923-8
- pls3 (plastin 3 (T isoform)): (mineralized) zf195Tg + MO2-pls3 ZDB-PUB-131107-1
- pou3f3b (POU class 3 homeobox 3b): (decreased size) pou3f3b<el502/el502> ZDB-PUB-201002-113
- ptch2 (patched 2): (osteoclast differentiated) ptch2<hu1602/hu1602> ZDB-PUB-091120-45
- sh3pxd2b (SH3 and PX domains 2B): (decreased length) sh3pxd2b<zf3422/zf3422> (AB) ZDB-PUB-201126-3
- slc10a7 (solute carrier family 10 member 7): (absent) WT + MO1-slc10a7 ZDB-PUB-180609-12
- unm_mh18: (decreased size) unm_mh18<dmh18/dmh18> ZDB-PUB-170825-12

Further genes annotated to more specific terms (61):
gdf11, jag1b, unm_t30462, plcb3, ids, gnptab, stat3, hes4, mecom, unm_t30354, fgfr3, fosab, ext2, sbds, atp2b1a, col11a2, rfc2, unm_t30363, fgf8a, polr1d, slc35b2, clcn7, unm_t30619, unm_t30734, unm_t30356,
sp7, gper1, uxs1, polr1c, cyp26b1, sox9b, unm_t31535, rnf2, cfdp1, kat2a, b3gat3, sox9a, chd7, rmrp, shox, unm_t30364, kat2b, rfc5, acvr2ba, emx2, rspo2, ptch1, ihha, gba1, lrp5,
tgfb3, notch2, grem2b, edn1, furina, ccn2a, panx3, hamp, acvr2aa, prdm16, brpf1

Phenotype: opercular flap
A large flap, covered by integument,  supported by several flat bones, actuated by muscles, found on the side of the head covering the gill chambers.
Identifier: ZFA:0000555
Synonyms: gill cover; opercular apparatus; operculum
Parent terms: is a surface structure
Child terms with annotated genes: opercle (62); subopercle (1); interopercle (1)
